Disease: Progressive Myoclonus Epilepsy 12
Species: Homo sapiens
Database: Rat Genome Database disease ontology annotations
Description: An autosomal recessive neurologic disorder characterized by onset of tonic-clonic seizures and/or myoclonus in the second decade of life. Caused by homozygous mutation in the SLC7A6OS gene on chromosome 16q22. (OMIM)
Identifier: DOID:9003808
Synonyms: EPM12; progressive myoclonic epilepsy 12
Parent terms: is a progressive myoclonus epilepsy
Evidence codes: IAGP association of genotype and phenotype

Genes annotated directly (1):
- SLC7A6OS (solute carrier family 7 member 6 opposite strand): IAGP from OMIM; IAGP from ClinVar PMID:25741868
